Disease: triokinase and FMN cyclase deficiency syndrome
Species: Homo sapiens
Database: GenCC gene-disease validity submissions
Identifier: MONDO:0032927

Genes (1):
- TKFC (triokinase and FMN cyclase): limited (autosomal recessive, Ambry Genetics); limited (autosomal recessive, G2P) PMID:32004446
